# monoatomic cation transmembrane transporter activity (GO:0008324)

Organism: Mus musculus
Source: miEAA, GO Annotations indirect mature

microRNAs (1):
mmu-miR-297a-5p
